DNA duplex unwinding (GO:0032508)
Danio rerio, FishEnrichr library GO Biological Process 2018

Set type: genes annotated to a Gene Ontology biological process

Genes (13):
nbn, ddx11, ercc3, recql5, recql, recql4, blm, rtel1, rpa1, rad50, ercc2, pif1, wrn
